Pathway: CCR5
Species: Mus musculus
Database: Institute of Bioinformatics, Enrichment Map gene sets
Note: members projected from human orthologs

Genes (28):
- Stat1 (signal transducer and activator of transcription 1)
- Afp (alpha fetoprotein)
- Ccl2 (C-C motif chemokine ligand 2)
- Ccr5 (C-C motif chemokine receptor 5)
- Akt1 (Akt serine/threonine kinase 1)
- Ccl11 (C-C motif chemokine ligand 11)
- Ptpn6 (protein tyrosine phosphatase, non-receptor type 6)
- Psma5 (proteasome subunit alpha 5)
- Cfl1 (cofilin 1, non-muscle)
- Pik3r1 (phosphoinositide-3-kinase regulatory subunit 1)
- Nfkbia (nuclear factor of kappa light polypeptide gene enhancer in B cells inhibitor, alpha)
- Ccl5 (C-C motif chemokine ligand 5)
- Mapk3 (mitogen-activated protein kinase 3)
- Rela (Rela proto-oncogene, NFKB subunit)
- Ccl4 (C-C motif chemokine ligand 4)
- Mapk1 (mitogen-activated protein kinase 1)
- Stat3 (signal transducer and activator of transcription 3)
- Mapk14 (mitogen-activated protein kinase 14)
- Ptk2b (PTK2 protein tyrosine kinase 2 beta)
- Cd4 (CD4 antigen)
- Chuk (conserved helix-loop-helix ubiquitous kinase)
- Ccl7 (C-C motif chemokine ligand 7)
- C5ar1 (complement component 5a receptor 1)
- Syk (spleen tyrosine kinase)
- Ccl12 (C-C motif chemokine ligand 12)
- Grb2 (growth factor receptor bound protein 2)
- Ikbkb (inhibitor of kappaB kinase beta)
- Stat5a (signal transducer and activator of transcription 5A)
